# Superior colliculus, motor related, intermediate gray layer, sublayer a

Organism: Mus musculus (genes given as human orthologs)
Source: Harmonizome dataset Allen Brain Atlas Adult Mouse Brain Tissue Gene Expression Profiles
Set type: tissue
Association: gene-tissue associations by differential expression of gene across tissues
Measurement: gene expression by in situ hybridization

High expression (255):
ADRA2B, SREK1, OPLAH, FCRL1, SLC5A12, SYS1, RNF141, PIKFYVE, CCDC169-SOHLH2, ZNF689, RPL27, ST18, PDE6C, MTHFD1, DIP2C, RNASE11, MZT1, CCR2, INAVA, ELP1, NFKB2, MBD3, TBX22, PKHD1, LRIT1,
DLST, UBE2M, MLYCD, NSUN7, CCDC17, PAX3, LOC152586, PSD4, TTLL10, CLP1, ZNF467, CXCL6, RBP3, FBXO25, TANC1, PDS5A, CDH24, CHCHD3, NUDT13, ZFTA, CXXC1, LCT, ABCC4, GPR179, BTN2A2,
OR6N1, RETSAT, CCL25, SHE, MPL, DDX41, SP1, TST, INVS, DSG4, WWTR1, ANXA10, RASL10A, METTL15, MCOLN1, NRN1L, DCAF13, SLCO4C1, NLRP9, ZNF496, UBQLN2, LRRC69, PAPLN, ZNF726, CTSA,
ZFP37, TTC4, DCPS, ATF7IP2, RFX6, NTNG2, ZNF226, MFSD1, ID3, FFAR3, CDC23, KCNJ11, LPXN, RWDD3, SPO11, BCL10, ZBTB10, RBPMS, TNFRSF14, TLCD2, SPRY4, GPR55, GLIS3, KIAA0232, LYST,
NAGLU, VN1R4, MIB2, KRT5, ZBTB17, TTC29, C2CD4C, IFT20, UBXN1, KBTBD4, SCRT2, SPDEF, CFH, CIITA, TRIM55, HOATZ, FBXO47, MCM6, DYDC1, PDE3A, ONECUT1, TOE1, WIPI1, C19orf18, DGKA,
FAM217B, ARSJ, CYP7B1, DPY19L2, IGFALS, ZNF778, ZNF780A, CHRNA3, TIMM9, SF3A3, DUSP4, UCHL3, SLC66A1, DNAJC5G, SERPINI2, CCDC178, FXYD3, UBQLNL, TUFM, SEC11A, SERPINF2, PRDM5, CDC40, LYPD3, FAM151B,
PITX1, TMC7, DDO, PLCG1, HTR4, BZW1, ZNF558, ZFPM2, GZF1, BDH2, SLC7A11, SLC25A29, RRAS2, TMPRSS7, GPR161, CNMD, KCNH8, UNC13D, LRCOL1, CYSLTR2, MYF5, MRC1, PPP1R11, UGT2A1, VPS45,
SLC2A2, ADGB, INTS14, GPBP1, SAFB2, FZD6, REG1B, TDO2, TTPA, ZNF205, NEUROD4, ZNF512B, OR14J1, CHORDC1, ELMO2, LRP6, GCDH, LOXL2, ANXA1, BPTF, VWF, RPRD1A, KRT81, TMEM266, RIIAD1,
LAPTM5, USP4, DDX24, PRDM11, RSAD2, IGFBP3, EQTN, CRACR2A, BCLAF3, TRMO, DSP, KCND1, C19orf67, ZNF566, TNFAIP6, SPAG6, MRO, MDGA2, FYCO1, PCDHGB7, FAF2, MED17, RELCH, CSRP2, MVP,
CXorf66, INSC, TCF12, RAMP1, RIN3, WIPF2, TMPRSS3, RSPH14, ID1, SLC4A7, NADK2, CARMIL1, LGI4, HEY1, KRTCAP3, BBS10, TMEM106A, POLG2, CSF2RA, TBC1D22A, DBNDD2, NLRC5, SLC67A1, PRSS45P, SAXO5,
SPATA25, PRDM2, SLC25A42, NUBP2, P4HB

Low expression (325):
CCDC182 CFAP68 PAFAH2 ACOT8 GASK1A GCNT1 CD320 MUC13 FGL1 WNT4 NAPEPLD NXPE4 RNF222 UBE2G2 ARHGAP5 OTUD4 NFIL3 CYTIP ABHD2 FANCG DNAJC16 SLC2A10 RNPEPL1 HEXD JAML
PKP3 BACE2 DCBLD1 CRP CNR2 NUAK1 SRPX FBRSL1 FGF6 ZDHHC4 ZNF446 TXN SLCO5A1 AP3S2 GNMT CRLS1 TRMT10A SPACA1 CPNE2 ZNF503 ZRANB3 MRPS12 SEMA3A ALPK2 CDC34
P2RX3 CLPTM1L BTN1A1 PLET1 CASK OR11L1 FGF19 TNFRSF8 OTOL1 UPP2 SLC51A GRIN3B SLC35A4 TBXA2R MORC4 TMEM45B GALNT4 CENPH XIRP1 ZNF750 B3GNT8 D2HGDH RMDN2 TMEM240 SNX8
CDCA7 CCR9 BRPF3 ITGB3 APOF ABCA8 C5orf63 GSDMA GLS MEP1A UGT2B17 ZFAND5 GTF2H4 LRMDA AGRP SLC45A2 INSRR SNRNP27 PHF6 SDR16C5 ACADS YBX2 ZCCHC4 F2 PTPRT
TSLIG3B BTLA ABCB11 IPMK FKBP11 GOLGA4 POLR2C MCRS1 PAICS CDC42EP5 PEX5 LCK C1orf116 HPGDS GIN1 ENOX2 SH3BP5L NUF2 COL4A2 HAO1 KPLCE TGFBR1 CDCA2 CLDN8 LDLRAD3
STIL FBP2 TMEM139 YAP1 GPR84 RDH12 WNT3 EPO OS9 ARHGAP25 ADM GNPNAT1 PELI3 UNC119B HARS1 PLBD1 L2HGDH NMB NIPSNAP3A UBE2F BCORL1 ADAM2 TAS1R2 EPS8L3 TEX261
MRPL46 C3orf38 SLAMF7 RAB3B MMP3 IPO13 USP16 NKAIN2 FAM149B1 PPOX NAT8B PDZK1IP1 PALMD PSTPIP1 LEO1 OSGIN1 TCAIM PCNA MEPE ACADSB CCL22 TRIM27 MARCO MYLK3 LIAS
ITGB1BP1 ABCD4 ODF2L SCAMP4 JMJD4 TSSK3 PADI4 F7 NAALAD2 METRNL CCDC146 NCAPG TM6SF1 CLDN9 CCDC83 FBXO8 RFTN2 CFAP20 TBX15 NR1H3 G6PC1 PPM1D UFL1 CPXCR1 PRR16
LRRC43 ITGA3 RAB2B GUF1 TLR8 ANXA4 CMTM7 ERICH6 SLC31A1 NOP10 MZF1 PDCL TIMM50 SCPEP1 CAPG CREB1 NELFE TRIM6 ASCC3 CRYGS NBR1 IQCJ POLR3C NEGR1 CHD9
CHST6 DPEP3 CDCP2 SPMIP9 EIF2A ABCC8 WNT7A ST6GALNAC4 RNF224 SAA1 MS4A6A ALDH1L2 MRPL57 TRMT61A CUZD1 SYNC OTOR TGFBRAP1 SF3A1 COL24A1 B3GNT4 NLE1 CXCL16 PAOX BID
IGF1 STAT2 COL18A1 PPP1R3G NOP9 CRABP1 SARM1 PRRT4 DHCR7 CREB3L2 ASPN MSH4 NTSR1 EEF1D NBEAL2 MRPL32 KRT28 POMGNT2 NAA16 BLOC1S3 MSGN1 TECTA VPS72 MRPL52 ARHGEF16
TUBGCP4 FLT3LG FAM124A MCM4 CLDN1 SLC41A3 TIPIN CNOT1 NTN1 ZNF35 FIMP1 TTLL12 KCNV1 MAD2L1BP SRBD1 ALKBH1 CCS EDA2R METTL24 LACTB TLE6 FOXD3 TIMD4 ABRA RNASEH2C
APCS ISG20L2 STN1 MRGPRE EXOSC6 PACRGL MSLN POLD2 SLC16A5 CCRL2 LCMT1 PCDHGA2 NLRC3 RTP1 GPT ATP6V1B1 GINS4 ABRACL RCCD1 METTL6 GNA14 TMEM101 RAB22A RCOR1 SERPINA5
